peptidoglycan transport
Mus musculus, Gene Ontology annotations

The directed movement of peptidoglycans, a class of glycoconjugates found in bacterial cell walls, into, out of or within a cell, or between cells, by means of some agent such as a transporter or pore.

Identifier: GO:0015835
Synonyms: murein transport
Parent terms: is a nitrogen compound transport; is a carbohydrate derivative transport
Aspect: biological process
Evidence codes: IDA direct assay; IEA electronic annotation; IMP mutant phenotype; ISO sequence orthology

Genes annotated directly (3):
- Slc15a2 (solute carrier family 15 (H+/peptide transporter), member 2): involved in, IMP PMID:29784761
- Slc15a3 (solute carrier family 15, member 3): involved in, IDA PMID:24695226
- Slc15a4 (solute carrier family 15, member 4): involved in, IDA PMID:24695226; IMP PMID:29784761; IEA; ISO
